B-Cell Differentiation Inhibition by Dioxin
Homo sapiens, Enrichr library Elsevier Pathway Collection

Set type: genes taking part in a curated pathway
Resource: http://www.transgene.ru/disease-pathways/

Genes (13):
- AHR (aryl hydrocarbon receptor)
- BACH2 (BACH transcriptional regulator 2)
- BCL6 (BCL6 transcription repressor)
- CIITA (class II major histocompatibility complex transactivator)
- CYP1A1 (cytochrome P450 family 1 subfamily A member 1)
- IL4 (interleukin 4)
- IL4R (interleukin 4 receptor)
- JAK1 (Janus kinase 1)
- JAK2 (Janus kinase 2)
- PAX5 (paired box 5)
- PRDM1 (PR/SET domain 1)
- STAT6 (signal transducer and activator of transcription 6)
- XBP1 (X-box binding protein 1)
